dilated cardiomyopathy
Mus musculus, Alliance of Genome Resources disease annotations

An intrinsic cardiomyopathy that is characterized by an an enlarged heart and damage to the myocardium causing the heart to pump blood inefficiently.

Identifier: DOID:12930
Synonyms: congestive cardiomyopathies; congestive cardiomyopathy; dilated cardiomyopathies; LEFT VENTRICULAR DILATATION
Parent terms: is a intrinsic cardiomyopathy; is a Cardiomegaly
Child terms with annotated genes: dilated cardiomyopathy 3C (1); catecholaminergic polymorphic ventricular tachycardia 1 (1); dilated cardiomyopathy 2C (1); dilated cardiomyopathy 2D (1); dilated cardiomyopathy 2E (1); dilated cardiomyopathy 2F (1); dilated cardiomyopathy 2G (1); Carvajal syndrome (1); 3-methylglutaconic aciduria type 5 (1); hypertrophic cardiomyopathy 25 (1); dilated cardiomyopathy 1C (1); dilated cardiomyopathy 1CC (1); dilated cardiomyopathy 1A (4); dilated cardiomyopathy 1D (1); dilated cardiomyopathy 1V (1); dilated cardiomyopathy 1AA (1); dilated cardiomyopathy 1H (9); dilated cardiomyopathy 1G (1); dilated cardiomyopathy 1I (1); dilated cardiomyopathy 1NN (1); dilated cardiomyopathy 1E (1); dilated cardiomyopathy 1Z (1); dilated cardiomyopathy 1GG (1); dilated cardiomyopathy 1L (3); dilated cardiomyopathy 1JJ (1); dilated cardiomyopathy 1P (1); dilated cardiomyopathy 1J (1); dilated cardiomyopathy 2B (1); dilated cardiomyopathy 1B (1); dilated cardiomyopathy 1X (1); dilated cardiomyopathy 1KK (1); dilated cardiomyopathy 1W (1); dilated cardiomyopathy 1DD (1); dilated cardiomyopathy 1HH (1); dilated cardiomyopathy 1M (1); dilated cardiomyopathy 1II (1); dilated cardiomyopathy 1O (1); dilated cardiomyopathy 1EE (1); dilated cardiomyopathy 1S (10); dilated cardiomyopathy 1U (1); dilated cardiomyopathy 1R (1); dilated cardiomyopathy 1Y (1); dilated cardiomyopathy 1BB (1); dilated cardiomyopathy 1FF (1); dilated cardiomyopathy 2A (1); dilated cardiomyopathy 3B (2); dilated cardiomyopathy-hypergonadotropic hypogonadism syndrome (1); Dilated Cardiomyopathy with Left Ventricular Noncompaction (2); peripartum cardiomyopathy (1)
Evidence codes: IEA electronic annotation; TAS traceable author statement

Associated genes (231):
- 3425401B19Rik (RIKEN cDNA 3425401B19 gene): implicated, TAS (3425401B19Rik<em1Liyu>) PMID:38950288
- Abcc9: implicated via orthology, IEA based on ABCC9 (Hsa)
- Ace: implicated via orthology, IEA based on ACE (Hsa)
- Actc1: implicated via orthology, IEA based on ACTC1 (Hsa)
- Adrb1: implicated via orthology, IEA based on Adrb1 (Rno)
- Adrb2: implicated via orthology, IEA based on Adrb2 (Rno)
- Agt: marker via orthology, IEA based on Agt (Rno) | implicated via orthology, IEA based on AGT (Hsa)
- Agtr1a: implicated via orthology, IEA based on Agtr1a (Rno)
- Agtr2: marker via orthology, IEA based on AGTR2 (Hsa), Agtr2 (Rno)
- Ankrd1: implicated via orthology, IEA based on ANKRD1 (Hsa)
- Apoe (apolipoprotein E): implicated via orthology, IEA based on APOE (Hsa)
- Axin2: marker via orthology, IEA based on Axin2 (Rno)
- b2b904.1Clo: implicated, TAS (b2b904.1Clo)
- b2b904Clo: implicated, TAS (b2b904Clo)
- Bag3: implicated via orthology, IEA based on bag3 (Dre)
- Bax: marker via orthology, IEA based on Bax (Rno)
- Bcl2: marker via orthology, IEA based on Bcl2 (Rno)
- Bcl2l1: marker via orthology, IEA based on Bcl2l1 (Rno)
- Cacnb4: implicated via orthology, IEA based on CACNB4 (Hsa)
- Cacng8: marker via orthology, IEA based on CACNG8 (Hsa)
- Camk2d: implicated, TAS (Tg(Myh6-Camk2d_ic)LJhb) PMID:12676814; TAS (Tg(Myh6-Camk2d_ic)MJhb) PMID:12676814 | implicated via orthology, IEA based on Camk2d (Rno)
- Cap2: implicated via orthology, IEA based on CAP2 (Hsa) | implicated, TAS (Cap2<tm1e(EUCOMM)Wtsi>) PMID:22945801
- Casp3: marker via orthology, IEA based on Casp3 (Rno)
- Casp8: marker via orthology, IEA based on Casp8 (Rno)
- Casp9: marker via orthology, IEA based on Casp9 (Rno)
- Cat: marker via orthology, IEA based on CAT (Hsa)
- Cd40: marker via orthology, IEA based on CD40 (Hsa)
- Cdk8: implicated via orthology, IEA based on CDK8 (Hsa)
- Celf3: implicated via orthology, IEA based on bru3 (Dme)
- Celf4: implicated via orthology, IEA based on CELF4 (Hsa), bru3 (Dme)
- Celf5: implicated via orthology, IEA based on bru3 (Dme)
- Celf6: implicated via orthology, IEA based on bru3 (Dme)
- Cenpf: implicated, TAS (Cenpf<tm1Dbdr>) PMID:22563055
- Col15a1: implicated via orthology, IEA based on Mp (Dme)
- Col16a1: marker via orthology, IEA based on COL16A1 (Hsa)
- Col18a1 (collagen, type XVIII, alpha 1): implicated via orthology, IEA based on Mp (Dme)
- Col1a2 (collagen, type I, alpha 2): marker via orthology, IEA based on COL1A2 (Hsa)
- Col23a1: marker via orthology, IEA based on COL23A1 (Hsa)
- Col3a1: marker via orthology, IEA based on COL3A1 (Hsa)
- Col4a5: marker via orthology, IEA based on COL4A5 (Hsa)
- Col8a1: marker via orthology, IEA based on COL8A1 (Hsa)
- Col9a1: marker via orthology, IEA based on COL9A1 (Hsa)
- Cox7a1: implicated, TAS (Cox7a1<tm1Hutt>) PMID:22119795
- Creb1: implicated via orthology, IEA based on CREB1 (Hsa)
- Cs: implicated via orthology, IEA based on CS (Hsa)
- Csl: implicated via orthology, IEA based on CS (Hsa)
- Csrp3: implicated via orthology, IEA based on CSRP3 (Hsa)
- Ctf1: implicated via orthology, IEA based on CTF1 (Hsa)
- Ctsl: implicated, TAS (Ctsl<tm1Cptr>) PMID:11972068
- Cxcl1: marker via orthology, IEA based on Cxcl1 (Rno)
- Cxcr3: implicated via orthology, IEA based on Cxcr3 (Rno)
- Cyp1a1: marker via orthology, IEA based on CYP1A1 (Hsa)
- Cyp2c29: marker via orthology, IEA based on CYP2C19 (Hsa)
- Cyp2c37: marker via orthology, IEA based on CYP2C19 (Hsa)
- Cyp2c38: marker via orthology, IEA based on CYP2C19 (Hsa)
- Cyp2c39: marker via orthology, IEA based on CYP2C19 (Hsa)
- Cyp2c50: marker via orthology, IEA based on CYP2C19 (Hsa)
- Dag1: implicated, TAS (Dag1<tm2Kcam>) PMID:19797173
- Des: marker via orthology, IEA based on DES (Hsa)
- Dicer1: implicated, TAS (Dicer1<tm1Smr>) PMID:18256189
- Dll1: implicated via orthology, IEA based on Delta (Dme)
- Dll4: implicated via orthology, IEA based on Delta (Dme)
- Dmd (dystrophin, muscular dystrophy): marker via orthology, IEA based on DMD (Hsa) | implicated via orthology, IEA based on DMD (Hsa), Dmd (Rno)
- Dner: implicated via orthology, IEA based on wry (Dme)
- Dnm1l: implicated, TAS (Dnm1l<Py>) PMID:20585624
- Dsc2: marker via orthology, IEA based on Dsc2 (Rno)
- Dsg2 (desmoglein 2): implicated via orthology, IEA based on DSG2 (Hsa) | marker via orthology, IEA based on Dsg2 (Rno)
- Dsp: implicated via orthology, IEA based on DSP (Hsa)
- Dyrk1a: implicated via orthology, IEA based on Dyrk1a (Rno)
- Ece1: marker via orthology, IEA based on ECE1 (Hsa)
- Edn1: marker via orthology, IEA based on EDN1 (Hsa)
- Eef1a1: implicated via orthology, IEA based on TEF2 (Sce)
- Eef1a2: implicated via orthology, IEA based on TEF2 (Sce)
- Egfr: implicated via orthology, IEA based on EGFR (Hsa), Egfr (Rno)
- Emd: implicated via orthology, IEA based on EMD (Hsa)
- Erbb2: implicated, TAS PMID:12072561 | marker via orthology, IEA based on ERBB2 (Hsa)
- Esrrb: implicated, TAS (Esrrb<tm1.1Nat>) PMID:28130335
- Exosc1: implicated via orthology, IEA based on CSL4 (Sce)
- Eya4: implicated via orthology, IEA based on EYA4 (Hsa)
- Fads2 (fatty acid desaturase 2): marker via orthology, IEA based on FADS2 (Hsa)
- Fas: marker via orthology, IEA based on Fas (Rno)
- Fkrp: implicated via orthology, IEA based on FKRP (Hsa)
- Flii: implicated via orthology, IEA based on FLII (Hsa)
- Gata5: implicated via orthology, IEA based on GATA5 (Hsa)
- Gch1: marker via orthology, IEA based on GCH1 (Hsa)
- Gdf1: marker via orthology, IEA based on GDF1 (Hsa)
- Get3: implicated via orthology, IEA based on GET3 (Hsa)
- Gja1: marker via orthology, IEA based on GJA1 (Hsa), Gja1 (Rno)
- Gnaq: implicated, TAS (Tg(Myh6-Gnaq*Q209L)52Ejne) PMID:9811897; TAS (Tg(Myh6-Gnaq*Q209L)44Ejne) PMID:11448136
- Gpx1: implicated via orthology, IEA based on GPX1 (Hsa)
- H2-Ab1: implicated via orthology, IEA based on HLA-DQB1 (Hsa)
- Hbegf (heparin-binding EGF-like growth factor): implicated via orthology, IEA based on HBEGF (Hsa)
- Hfe: implicated via orthology, IEA based on HFE (Hsa)
- Hopx: marker via orthology, IEA based on HOPX (Hsa)
- Hp: marker via orthology, IEA based on HP (Hsa)
- Icam1: implicated via orthology, IEA based on icam3 (Dre)
- Icam5: implicated via orthology, IEA based on icam3 (Dre)
- Igf1: implicated via orthology, IEA based on IGF1 (Hsa)
- Il10 (interleukin 10): marker via orthology, IEA based on Il10 (Rno)
- Il13ra2: marker via orthology, IEA based on IL13RA2 (Hsa)
- Ilk: implicated, TAS (Ilk<tm1Star>) PMID:16951252
- Irf4: marker via orthology, IEA based on IRF4 (Hsa)
- Irx5: marker via orthology, IEA based on IRX5 (Hsa)
- Isl1: implicated via orthology, IEA based on ISL1 (Hsa)
- Itpr1: implicated via orthology, IEA based on ITPR1 (Hsa)
- Jag1: implicated via orthology, IEA based on Ser (Dme)
- Jag2: implicated via orthology, IEA based on Ser (Dme)
- Ldb3: implicated via orthology, IEA based on LDB3 (Hsa)
- Lepr: implicated via orthology, IEA based on LEPR (Hsa)
- Lmna: implicated via orthology, IEA based on LMNA (Hsa)
- Lmod2: implicated via orthology, IEA based on lmod2b (Dre) | implicated, TAS (Lmod2<Tn(pb-Act-RFP)1.1Zhu>) PMID:27274810
- Lrrc10: implicated, TAS (Lrrc10<tm1Sgt>) PMID:23236519
- Ltbp2: implicated via orthology, IEA based on Ltbp2 (Rno)
- Map3k7: marker via orthology, IEA based on MAP3K7 (Hsa)
- Mas1: marker via orthology, IEA based on Mas1 (Rno)
- Mbnl1: implicated via orthology, IEA based on mbl (Dme)
- Mbnl2: implicated via orthology, IEA based on mbl (Dme)
- Mbnl3: implicated via orthology, IEA based on mbl (Dme)
- Mdm4: implicated, TAS PMID:17533180
- Med1: implicated, TAS (Med1<tm2Jkr>) PMID:27548259
- Mef2a (myocyte enhancer factor 2A): implicated via orthology, IEA based on MEF2A (Hsa)
- Mmp14 (matrix metallopeptidase 14 (membrane-inserted)): marker via orthology, IEA based on MMP14 (Hsa)
- Mmp1a: marker via orthology, IEA based on MMP1 (Hsa) | implicated via orthology, IEA based on MMP1 (Hsa)
- Mmp1b (matrix metallopeptidase 1b (interstitial collagenase)): marker via orthology, IEA based on MMP1 (Hsa) | implicated via orthology, IEA based on MMP1 (Hsa)
- Mmp2: marker via orthology, IEA based on MMP2 (Hsa)
- Mrgprd: implicated, TAS (Mrgprd<tm5Mjz>) PMID:30339496
- Mrps12: implicated via orthology, IEA based on MRPS12 (Sce)
- Mtch1: implicated via orthology, IEA based on Mtch (Dme)
- Mtch2: implicated via orthology, IEA based on Mtch (Dme)
- Mtif3: implicated, TAS (Mtif3<tm1c(EUCOMM)Wtsi>) PMID:31903419
- Mtpn: marker via orthology, IEA based on MTPN (Hsa)
- Myh1: implicated via orthology, IEA based on Mhc (Dme)
- Myh13: implicated via orthology, IEA based on Mhc (Dme)
- Myh15: implicated via orthology, IEA based on Mhc (Dme)
- Myh2: implicated via orthology, IEA based on Mhc (Dme)
- Myh3: implicated via orthology, IEA based on Mhc (Dme)
- Myh4: implicated via orthology, IEA based on Mhc (Dme)
- Myh6: implicated, TAS (Myh6<tm1Ces>) PMID:16983074 | implicated via orthology, IEA based on Mhc (Dme)
- Myh7 (myosin, heavy polypeptide 7, cardiac muscle, beta): implicated via orthology, IEA based on MYH7 (Hsa); IEA based on Mhc (Dme)
- Myh7b (myosin, heavy chain 7B, cardiac muscle, beta): implicated via orthology, IEA based on Mhc (Dme)
- Myh8: implicated via orthology, IEA based on Mhc (Dme)
- Myl2 (myosin, light polypeptide 2, regulatory, cardiac, slow): implicated via orthology, IEA based on MYL2 (Hsa)
- Myocd: implicated, TAS (Myocd<tm1Msp>) PMID:19850880 | marker via orthology, IEA based on MYOCD (Hsa)
- Myzap: implicated via orthology, IEA based on MYZAP (Hsa)
- Ncoa6: implicated, TAS (Ncoa6<tm1Jkr>) PMID:25131203
- Nebl: implicated via orthology, IEA based on NEBL (Hsa)
- Nexn: implicated via orthology, IEA based on NEXN (Hsa)
- Nfatc4: implicated via orthology, IEA based on NFATC4 (Hsa)
- Nos2 (nitric oxide synthase 2, inducible): marker via orthology, IEA based on NOS2 (Hsa)
- Nppa: marker via orthology, IEA based on NPPA (Hsa)
- Nppb: marker via orthology, IEA based on NPPB (Hsa)
- Nr2f2: implicated, TAS (Gt(ROSA)26Sor<tm1(CAG-Nr2f2)Tsa>) PMID:26356605
- Nrap: implicated via orthology, IEA based on NRAP (Hsa)
- Obscn: marker via orthology, IEA based on OBSCN (Hsa)
- Ogdh (oxoglutarate (alpha-ketoglutarate) dehydrogenase (lipoamide)): implicated via orthology, IEA based on Ogdh1 (Dme)
- Ogdhl: implicated via orthology, IEA based on Ogdh1 (Dme)
- Orai1: implicated via orthology, IEA based on Orai (Dme)
- Orai2: implicated via orthology, IEA based on Orai (Dme)
- Orai3: implicated via orthology, IEA based on Orai (Dme)
- Pdcd1: implicated, TAS (Pdcd1<tm1Hon>) PMID:11209085
- Pde9a: marker via orthology, IEA based on PDE9A (Hsa)
- Pdlim5: implicated, TAS (Pdlim5<tm1Chen>) PMID:20538684; TAS (Pdlim5<tm1.1Chen>) PMID:20538684
- Phc1: implicated, TAS (Tg(Myh7-Phc1)#Yota) PMID:11950896
- Pln: implicated via orthology, IEA based on pln1 (Dre)
- Popdc2 (popeye domain containing 2): implicated via orthology, IEA based on POPDC2 (Hsa)
- Ppa1 (pyrophosphatase (inorganic) 1): implicated via orthology, IEA based on PPA2 (Sce)
- Ppa2: implicated via orthology, IEA based on PPA2 (Sce)
- Ppargc1a: implicated via orthology, IEA based on Ppargc1a (Rno)
- Ppcdc: implicated via orthology, IEA based on CAB3 (Sce), SIS2 (Sce), VHS3 (Sce)
- Ppcs: implicated via orthology, IEA based on CAB2 (Sce), Ppcs (Dme)
- Ppp3ca: implicated, TAS (Tg(Myh6-Ppp3ca)37Eno) PMID:9568714
- Ppp3r1: implicated, TAS (Ppp3r1<tm1.1Jhon>) PMID:32882262 | implicated via orthology, IEA based on PPP3R1 (Hsa)
- Prkca: implicated via orthology, IEA based on PRKCA (Hsa)
- Prkcb: implicated via orthology, IEA based on PRKCB (Hsa)
- Prox1: implicated, TAS (Prox1<tm2Gco>) PMID:24938781
- Psen1: implicated via orthology, IEA based on Psn (Dme)
- Psen2: implicated via orthology, IEA based on Psn (Dme)
- Ptger4: implicated, TAS (Ptger4<tm1.1Matb>) PMID:20008274
- Ptpn11: implicated, TAS (Ptpn11<tm1Gsf>) PMID:19001090
- Rab1a (RAB1A, member RAS oncogene family): implicated, TAS (Tg(Myh6-Rab1a)lowGwd) PMID:11739277; TAS (Tg(Myh6-Rab1a)highGwd) PMID:11739277; TAS (Tg(Myh6-Rab1a)medGwd) PMID:11739277
- Ranbp1: marker via orthology, IEA based on RANBP1 (Hsa)
- Rara: implicated via orthology, IEA based on RARA (Hsa)
- Rbfox1: marker via orthology, IEA based on RBFOX1 (Hsa)
- Rbm20: implicated via orthology, IEA based on RBM20 (Hsa)
- Rbm24: implicated, TAS (Rbm24<tm1.1Xixu>) PMID:30267374
- Rbp4: marker via orthology, IEA based on RBP4 (Hsa)
- Rbpj (recombination signal binding protein for immunoglobulin kappa J region): implicated via orthology, IEA based on RBPJ (Hsa)
- Rps6kb1: marker via orthology, IEA based on Rps6kb1 (Rno)
- Rragc: implicated via orthology, IEA based on RRAGC (Hsa)
- Rtf1: implicated, TAS (Rtf1<tm1c(KOMP)Wtsi>) PMID:37233188
- Rttn: implicated via orthology, IEA based on ana3 (Dme)
- Rxra: implicated, TAS (Tg(Myh6-Rxra)41Pcn) PMID:10675365
- S100b: marker via orthology, IEA based on S100B (Hsa)
- Sdhaf4: implicated, TAS (Sdhaf4<em1Bcgen>) PMID:35803927
- Sgcd: implicated via orthology, IEA based on SGCD (Hsa)
- Snai1: implicated, TAS (Tg(Myh6-Snai1)B10Jcc) PMID:17512504
- Sod2: implicated, TAS (Sod2<tm1Shs>) PMID:21195081 | implicated via orthology, IEA based on SOD2 (Hsa)
- Sp4 (trans-acting transcription factor 4): implicated via orthology, IEA based on SP4 (Hsa)
- Srf: implicated, TAS (Srf<tm1Zli>) PMID:16260633
- Stim1: implicated via orthology, IEA based on Stim (Dme)
- Stim2: implicated via orthology, IEA based on Stim (Dme)
- Stk4: implicated via orthology, IEA based on STK4 (Hsa)
- Tafazzin: implicated via orthology, IEA based on TAFAZZIN (Hsa)
- Tbx20: implicated, TAS (Tbx20<tm1.1Rph>) PMID:15843414
- Tbx21: marker via orthology, IEA based on TBX21 (Hsa)
- Tcam1: implicated via orthology, IEA based on icam3 (Dre)
- Tfap2a: marker via orthology, IEA based on TFAP2A (Hsa)
- Tgfbr2: implicated via orthology, IEA based on TGFBR2 (Hsa)
- Timp3: implicated, TAS (Timp3<tm1Rkho>) PMID:16037568; TAS (Timp3<tm1Rkho>) PMID:15262835
- Tmod1: implicated, TAS (Tg(Myh6-Tmod1)65Msus) PMID:9421465; TAS (Tg(Myh6-Tmod1)65Msus) PMID:10595939
- Tnf: marker via orthology, IEA based on TNF (Hsa) | implicated, TAS (Tg(Myh6-Tnf)1.6Amf) PMID:15923312
- Tnni1 (troponin I, skeletal, slow 1): implicated via orthology, IEA based on wupA (Dme)
- Tnni2: implicated via orthology, IEA based on wupA (Dme)
- Tnni3: implicated, TAS (Tg(Myh6-Tnni3*)1Ammu) PMID:15863459 | implicated via orthology, IEA based on TNNI3 (Hsa), Tnni3 (Rno), wupA (Dme)
- Tnni3k: implicated via orthology, IEA based on TNNI3K (Hsa)
- Tnnt2: implicated via orthology, IEA based on TNNT2 (Hsa)
- Tpm1: implicated via orthology, IEA based on Tm2 (Dme)
- Tpm2: implicated via orthology, IEA based on Tm2 (Dme)
- Tpm3 (tropomyosin 3, gamma): implicated via orthology, IEA based on Tm2 (Dme)
- Tpm3-rs7: implicated via orthology, IEA based on Tm2 (Dme)
- Tpm4: implicated via orthology, IEA based on Tm2 (Dme)
- Trdn: marker via orthology, IEA based on TRDN (Hsa)
- Trp53: marker via orthology, IEA based on Tp53 (Rno)
- Trpa1: implicated via orthology, IEA based on Trpa1 (Rno)
- Ttn: implicated via orthology, IEA based on TTN (Hsa), ttn.2 (Dre) | marker via orthology, IEA based on TTN (Hsa)
- Txn1: marker via orthology, IEA based on TXN (Hsa)
- Ube2i: marker via orthology, IEA based on UBE2I (Hsa)
- Ucn: marker via orthology, IEA based on UCN (Hsa)
- Vcl: implicated via orthology, IEA based on VCL (Hsa)
- Vezf1: implicated via orthology, IEA based on VEZF1 (Hsa)
- Yme1l1: implicated, TAS (Yme1l1<tm1Tlan>) PMID:26785494

Further genes annotated to more specific terms (32):
- Actn2 (actinin alpha 2)
- Adrb3 (adrenergic receptor, beta 3)
- Aifm1 (apoptosis-inducing factor, mitochondrion-associated 1)
- Bag5 (BCL2-associated athanogene 5)
- Cryab (crystallin, alpha B)
- Cyp11b1 (cytochrome P450, family 11, subfamily b, polypeptide 1)
- Cyp11b2 (cytochrome P450, family 11, subfamily b, polypeptide 2)
- Dnajc19 (DnaJ heat shock protein family (Hsp40) member C19)
- Dot1l (DOT1 like histone lysine methyltransferase)
- Fktn (fukutin)
- Gatad1 (GATA zinc finger domain containing 1)
- H2-Aa (histocompatibility 2, class II antigen A, alpha)
- Jph2 (junctophilin 2)
- Lama4 (laminin, alpha 4)
- Lmnb1 (lamin B1)
- Lmnb2 (lamin B2)
- Mybpc3 (myosin binding protein C, cardiac)
- Mypn (myopalladin)
- Prdm16 (PR domain containing 16)
- Raf1 (Raf1 proto-oncogene, serine/threonine kinase)
- Rpl3l (ribosomal protein L3-like)
- Ryr2 (ryanodine receptor 2, cardiac)
- Scn5a (sodium channel, voltage-gated, type V, alpha)
- Sdha (succinate dehydrogenase complex, subunit A, flavoprotein (Fp))
- Sgcg (sarcoglycan, gamma (dystrophin-associated glycoprotein))
- Sgcz (sarcoglycan zeta)
- Slc25a4 (solute carrier family 25 (mitochondrial carrier, adenine nucleotide translocator), member 4)
- Stat3 (signal transducer and activator of transcription 3)
- Tcap (titin-cap)
- Tnnc1 (troponin C, cardiac/slow skeletal)
- Trpc5 (transient receptor potential cation channel, subfamily C, member 5)
- Xlch
